acetylcholine receptor activity (GO:0015464)
Caenorhabditis elegans, WormEnrichr library GO Molecular Function 2018

Set type: genes annotated to a Gene Ontology molecular function

Genes (16):
eat-2 unc-29 acr-16 gar-2 acr-11 acr-2 unc-38 acr-12 lev-1 goa-1 acr-3 gar-3 cup-4 acr-15 unc-63 gar-1
